GO term: TCR signalosome assembly
Species: Macaca mulatta
Database: Gene Ontology annotations
Description: The aggregation, arrangement and bonding together of a set of components to form a TCR signalosome.
Identifier: GO:0036399
Synonyms: LAT signalosome assembly; linker for activation of T cells signalosome assembly
Parent terms: is a protein-containing complex assembly
Aspect: biological process
Evidence codes: IBA biological aspect of ancestor

Genes annotated directly (1):
- TESPA1 (thymocyte expressed, positive selection associated 1): involved in, IBA
